Organism: Homo sapiens
Source: Harmonizome dataset Phosphosite Textmining Biological Term Annotations
Set type: biological term
Association: protein-biological term associations by occurrence of biological term in abstracts of publications describing phosphosite on protein
Measurement: association by text-mining

Genes (66):
ACACA AIP AKT1 ATG13 BAD BCR BRAF CALU CBL CDC37 CDKN1A CFL1 DAPK1 ERBB2 ESR1 FER FKBP4 FLT3 G3BP1 GSK3A GSK3B GUCY1B1 HSF1 HSP90AA1 HSP90AB1
HSPA1A HSPB1 KDR LCK LIMK1 MAP3K5 MAPK1 MAPK14 MAPK3 MAPKAPK2 MAPT MDM2 MYL12B NOS3 NR1I2 NR3C1 NUCLEOLIN PAH PDPK1 PNCK PPP1CA PRKAA1 PRKAA2 PRKCD PTGES3
PTK2 PTK2B PXN RACK1 RB1 SGK1 SP1 SRC STAT3 STIP1 SUGT1 TELO2 TP53 ULK1 WWOX YWHAE

Gene set: hsp90
